Factor: Neurod1 (neurogenic differentiation 1)
Organism: Mus musculus
Source: ChIP-Atlas target genes
Method: ChIP-seq peaks within 1 kb of the transcription start site, averaged over public experiments; at most 1,000 genes are listed

Genes ranked by mean peak score (1000):
Btbd17, Hlcs, Hes6, Cenpu, Gspt1, Rimbp3, Zfp607b, Ints10, Krtap16-1, Sema3g, Proser1, Nhlrc3, Rbfox3, Rbbp5, Vars1, D17H6S56E-5, Haspin, Urod, Hectd3, Capn9, Asmt, Gstz1, Sp2, Cbfa2t3, Crybb1,
Slc35b1, Tsku, C1qa, Tmem176b, Tmem176a, Xxylt1, Ccdc149, Mapkapk5, Gar1, Mrpl11, Tbc1d8, Cpsf1, Hdgf, Tex26, Kifc3, Slc39a3, Supv3l1, Xndc1, Rnf121, Rph3al, Krtap10-33, Rccd1, G3bp1, Rpl22, Tfap4,
Abhd2, Zbtb18, Osbp, Sart3, Iscu, Taf9, Rad17, Ak6, Neurod1, Rcan1, Zfp668, H4c14, Mrps5, Pxk, Clasp2, Polr3f, Dzank1, Arrdc4, Ttll7, Sbk1, Flad1, Gm4791, Rhbdl2, Rab5b, Pcm1,
Fam110a, AW549877, Cmss1, Nlk, Wfs1, Smim13, Adnp, Nup85, Kcnab2, Kdm1a, Stxbp2, Fam98a, Hinfp, Rfx1, Actrt3, Pdap1, Mrpl21, Ighmbp2, Rps12, Tcerg1, Tmem203, Ndor1, Rorc, Fgd4, Nsg2,
Triap1, Gatc, Psmd3, Nme1, Trib1, Atxn7l2, Cyth1, Nwd1, Tspan4, Polr2l, Ncln, Insr, Tmem120b, Rnf112, Krtap9-22, Fam53c, Wwox, Lrpprc, Rap2b, Runx1t1, Cep162, Akap19, Zfp661, Rdh13, Dffb,
Cep104, Krtap9-20, Galk2, Riok3, Zhx3, Nfe2l2, Mrgpre, Septin11, Akr1b1, Zfp335, Top6bl, Tsn, Lyrm4, Fars2, Btbd8, Rabl2, Gins3, Ncbp2, Ncbp2as2, Pxt1, Myl12b, Krtap10-22, Gpr151, Znhit3, Tpk1,
Dnaaf10, Pno1, Lrr1, Cabp1, Mafa, Rmi1, Hnrnpk, Kif12, Pla2g15, Atp5f1b, Wdr47, Gorab, Zfp687, Ccdc134, Krtap9-21, Stip1, Krtap10-10, Tmed3, Edf1, Ece1, Rpn2, Mroh8, Spring1, Rnft2, Baz1b,
Pacsin2, Myt1, Krtap12-20, Pde1c, Ss18, Cmc2, Cenpn, Uba5, Acad11, Tm9sf1, Bzw1, Mrln, Plpp7, Ky, Hspa9, Stam2, Vdac2, Ptov1, Tepsin, Ndufaf8, Ndufb1, Cpsf2, Krtap10-21, Ptcd1, Cpsf4,
Vps13d, Krtap10-24, Caap1, Krtap10-23, Pde8a, Kansl3, Cul2, Tbck, Aimp1, Psmg2, Elmo2, Cep76, Poglut3, Ufm1, Usp2, Fut10, Ndc1, Sertad3, Snx18, Pcx, Acsf3, Mrpl30, Mitd1, Gmip, Pdk2,
Hyal2, Eps15, Rnf5, Golph3l, Zfp646, Dusp3, Cic, Pcnx3, Nudt9, Map3k11, Fubp3, Mettl25, Ccdc59, A630076J17Rik, Psip1, Pcgf5, Polr1d, Lnx2, Ube2i, Jpt2, Birc5, Ube2g2, Cltc, Gatad2a, Eif2s3x,
Rimbp2, Esco1, Krtap9-1, Gpr150, Plekhb1, Ppm1l, Mis12, Derl2, Tmem242, Smarcd2, Stam, Dmpk, Zfp143, Cln6, Zfp654, Ska2, Prr11, Cggbp1, H4c3, Lnpep, Tcp11, Mtg1, Hnrnpl, Pkm, Evi5l,
Rgl2, Gnb5, Ccdc85c, Ndst2, Megf8, Chd9, Smug1, Ssbp2, Zbtb12, Arhgap24, Magi1, Tatdn3, Nsl1, Kmt5c, Mnt, Hadhb, Hadha, Skp1, Phf14, Sult2b1, Cfap144, Ppib, Diaph3, Coxfa4, Dgat2,
Krtap10-31, Med6, Percc1, Adgrl1, Usp3, Lrp8, Adamtsl2, Setd1a, Washc1, Zfp938, Ephb2, Ins2, Iqch, Aagab, Wdr25, Wars1, Tcea1, Zbtb47, Slc35h1, Vcf2, Ankle2, Slbp, Tecpr1, Slc12a5, U2surp,
Khsrp, Dync1li2, Shisa2, Ly6e, Zfp3, Inava, Cmtm4, Snx17, Eif2b4, Fbxo8, Cep44, Mbd6, Prkaca, Ube2c, Atg12, Ap3s1, Rufy1, Atrnl1, Ccdc57, Smc2, Mlec, Exosc5, Bckdha, Zfp781b, Gm3055,
Impdh1, Sharpin, Maf1, Cct8, Gm4925, Arl1, Vti1b, Kpna3, Krtap1-3, Ncam1, Pnma8a, Faah, Nuf2, Flcn, Naca, Harbi1, Atg13, Ddost, Cds2, Serinc2, Tars2, Krtap10-28, Cpap, Prdm15, Xpnpep3,
St13, Bag5, Scamp1, Sugp2, Armc6, Fyn, Hdac2, Prkdc, Asb7, Trip4, Tex2, Chid1, Rfx2, Fbxl16, Nckap1, Ypel3, Zfp219, Ubxn10, Sgpp2, Tedc1, Zfp729a, Tut1, Pradc1, Cct7, Zfp433,
Gm32687, Castor2, Atad1, Atl2, Ipo13, Yars1, Shisal1, S100pbp, Ldaf1, Sumo2, Abhd16a, Pdia6, Coa8, Mfsd12, Calm2, Rnf7, Ywhaz, Tom1, Mrps18c, Helq, Fkbp3, Ins1, Sp1, Opa1, Foxo3,
Srd5a1, Nsun2, Zfp82, Rwdd1, Elof1, Nfatc2ip, Akirin1, Atg16l2, Ngdn, Eif1ad, Banf1, Gramd2b, Med13, Ankhd1, Kxd1, Glrx3, Nme6, Apbb1, Tmem229b, Flywch1, Upf2, Tbrg1, Eif2ak3, Gck, Fra10ac1,
Calm3, Or2w3b, Clpx, Cdyl, Rbpj, Kiz, Ube2f, Sec61b, Colgalt1, Alg2, Blcap, H4c9, Krtap10-34, Utp3, Per2, Cntn2, Hnrnpc, Glrx, Lrrc8a, Zfp553, Pgm2l1, Tef, Lsm5, Dnajc16, B3gnt3,
Aanat, Ankrd54, Dnajc1, Casz1, Cdpf1, Tmtc4, Siah2, Asah1, Tmed2, Pex3, Adat2, Ndufs7, Slc29a1, Chd8, Dolpp1, Ino80, Slc2a5, Smg7, Kpnb1, Ptcd2, Mrps27, Eif4e3, Eif3f, Pcbp4, Katnb1,
Dnm2, Yrdc, 1110065P20Rik, Slc25a25, Pomt2, Pex10, Caprin1, Krtap10-4, Rbm39, Slf2, Rnf185, Txnl4b, Dhx38, Gale, Vps18, Jph3, Rptor, Cib3, Taf11, Paxip1, Zbtb20, Ndufa10, Srek1ip1, Dll3, Cwc27,
Opa3, Nr1d2, Gng4, Nsfl1c, Rab11b, Usp12, Slc35a5, Atg3, Prkci, Tdrd3, Nol8, Cenpp, Zswim3, Tgfbrap1, Acot8, AI597479, Unc5b, Atp6v1h, Ap3m1, Adk, Lrch4, Nudt2, Kif24, Srebf1, Tcf12,
Smc3, Zfp61, Bpifa1, Pierce2, Ccpg1, Oga, Ndufa5, Inka2, Asb15, Bmal1, Rpl32, Chlsn, App, Ptpn21, Trap1, Kctd5, Mief2, Flii, Il11ra1, Ap1ar, Zfp738, Tmem131l, Alkbh3, Cdc20b, Zc3h6,
Akt2, Pgs1, Drg2, Top2a, Mon2, Rsad1, Gm5165, Krtap10-20, Nfe2l1, Ankef1, Poc1b, Galnt4, Pwwp2a, Tyw5, Maip1, Rad51ap1, Ferry3, Galnt10, Rps27a, Clhc1, Ppat, Paics, Kirrel2, Gorasp2, Rexo1,
Mrpl1, Idnk, Ambra1, Lrp12, Pet117, Kat14, Cep70, Rcor2, Ppp1r10, Fbxl14, Klhdc10, Hbp1, Cep41, Tnrc6b, Rpl21, Pan2, Drc8, Resf1, Otub2, Arid1a, Taf15, Nob1, Rplp0, Rtraf, Sh3glb1,
Scai, Dpp9, Zcchc14, Psmb2, Cox7a2l, Borcs6, Taf3, Slc25a32, Dcaf13, Cfap298, Serpina11, Pla2g2c, Rpl35a, Med23, Iqcg, Cbx5, Ndufb3, Lmnb1, Hycc2, Atf6, BC005537, Tmem121b, Fbh1, Odad1, Ankrd16,
Sorbs2, Zfp51, Gramd1b, Vps51, Sod2, Psph, Cct6a, Bcl6, Sspn, Mlst8, Gls, Aaas, Suclg1, Gapvd1, Got1, Lonp2, Cdk2ap2, Iapp, Psmg3, Frat2, 1700113H08Rik, Dclre1c, Slc33a1, Myt1l, Ptma,
Nup133, Agk, Traf2, Dusp10, 1700056E22Rik, Mei1, Cnot3, Vamp1, Fbxo33, Tdrkh, Abhd8, Wdr45b, Mrpl34, Wwp1, Bloc1s1, Golga5, Gtf3c4, Ddx31, Ndufb5, Mrpl47, Tmem260, Myl12a, H3f3b, Swsap1, Kmt2d,
Got2, Pdcd5, Krtap4-7, Stat3, Srp19, Fitm2, Spag9, Dph6, Ptges2, Zfpl1, Sft2d2, Cdca5, Amd2, Amd1, Gm33887, Gpd2, Usf3, Tbl3, Nmral1, Kdsr, Wipf2, Lsg1, Myh9, Or13a24, Arl4a,
Ap1g1, B3galt2, Tst, Mpst, Dnajb5, Tmem167b, Agtrap, Mrpl39, Map1lc3b, Hsp90ab1, Xpo1, Prickle1, Spred2, Vps26c, Hjurp, A730008H23Rik, Kif13b, Cactin, Rufy3, Dennd2a, Ift22, Tob2, Aars1, Vps72, Fam149a,
Actb, Zbtb22, Cc2d1a, Brme1, Insig1, Spsb3, Nubp2, R3hdml, Ruvbl1, Pknox1, Pcid2, Maneal, Cul4a, Arid4a, LTO1, Dhx16, Micu2, BC052040, Wrap53, Trp53, Serpini1, Pdcd10, Nrxn1, Nap1l1, Kdm4c,
Krtap10-30, Pkia, Tpcn1, Drc10, Arhgef7, Sash1, Pdia3, Neurod2, Catsper2, Mnat1, Tmem119, Raly, Cited2, Mrps7, Gga3, Adgrv1, Mvk, Mmab, Tnpo1, Zfp959, Deaf1, Antkmt, Zfp609, Pik3c2a, Myo10,
P3h4, Slc9a9, Ube2b, Tpm4, Taco1, Omp, Nfatc2, Htr3a, Rap2a, Cd2ap, Zdhhc5, Yju2, Ltn1, Wfikkn1, Rab33b, Nipal3, Tmem248, Sun1, Ncald, Ube2d3, Gne, Tmem80, Bpifa3, Fnbp1l, Psmd1,
Mrps31, Slc25a47, Stau2, Zfp846, Traf3ip2, Ibtk, E2f7, Smn1, Man2c1, Tle6, Arap1, Tbl1xr1, Afg2a, Nudt6, Ccni, 2010109A12Rik, Cebpa, Brsk2, Ubap2, Osbpl3, Hmgcs1, Snx30, Nsa2, Gfm2, Lrp2bp,
Crtc3, Slc4a4, Ubc, Por, Herpud2, Yme1l1, Mastl, Dcp1a, Gm51425, Qrich1, Frmd4a, Dgkz, Wdr41, Mlycd, Ephb3, Ckap5, Cnot6, Sgms1, Sema3f, Spns1, Nop14, Grk4, Hmgcr, Elmod2, Mrpl44,
Kif1b, Gpcpd1, Dohh, Mccc1, Heatr5a, Nup205, Chmp6, Uqcrh, Lrrc41, Polr1g, Mfap4, Sapcd2, Cdca7l, Cdc37, Sstr3, Elavl2, Pus10, 2410002F23Rik, Them6, Xab2, Pet100, Rbm48, Pex1, Rab18, Ufl1,
Fos, Klhdc4, Srm, Polr2e, Zfp869, Sfswap, Mtf2, Arhgef10l, Mterf2, Smg8, Nmnat1, Lzic, Zranb2, Tmub1, Trak1, Prdm4, Kctd9, Cdca2, Ankdd1a, Anks1, Tmem132a, Rpl9, Lias, Hnrnpr, Cln8,
Or52a20, Kmt2c, Elapor1, Cfap276, Krtap31-3, Atad2, Nudt15, Zfp111, Fasn, Eed, Susd2, Ube2j2, Dhrs13, Chchd2, Rbsn, Kptn, Phf20, Mrto4, Emc1, Ddit4, Uchl3, Xbp1, Sf3a3, Optc, Ssx2ip,
Armh3, Cdc42ep3, Samtor, Tmem94, Akr1b8, Snrpa1, Cdc73, Madd, Unc13a, Rab3d, Fem1c, Bag6, Mob4, Zfp280b, Aldh4a1, Zfp963, Pex14, Ints4, Pigm, Ppm1k, Tmem134, Aip, Uchl5, Ro60, Sptan1,
B4galt7, Krtap9-5, Trappc11, Rwdd4a, Ncapg2, Irgq, Tbc1d14, Ect2, Fbxw8, BC024063, Kmt2a, Ampd3, Plpp6, Spata6l, Cnpy3, Cnot1, Dut, Trmt13, Smim5, Rnasek, Stx16, Cct4, Usp1, Tmem101, Noct
